Organism: Homo sapiens
Source: Enrichr library Rummagene signatures
Set type: gene sets mined from supplementary tables of open-access papers
Resource: https://rummagene.com/

Labelled up (767):
FAM3B, SH3D19, MIGA2, CNTNAP3, EGF, PSMC1, SLC16A4, KIAA0319, DRC10, PSG4, PPAN-P2RY11, SERPINB8, ACOT7, SFRP2, FBXO16, NOP58, RAB5IF, COMMD3, DDC, ENTPD3, CALCA, TRAPPC8, SCRIB, ODAD4, ANXA7,
ELMOD1, ME1, CLCNKB, AKR1B10, ARHGEF15, MALT1, IPO11, PIH1D2, CENATAC, PGAM1, EPHB1, MX2, CNTNAP3C, SPINK5, MKNK1, IFRD1, ACOT9, DMGDH, DHRS3, LRRC8D, STARD5, NARF, AKR1C3, DNAJC22, AKR1C2,
GALNT10, CARD19, GPR183, SHTN1, GPT2, ATP13A5, ITGAV, TESK1, SIGLEC11, TPST2, MAP1B, NAA20, FASTKD3, MPHOSPH6, TSPAN1, TRPV1, MYDGF, TRIM7, LUZP1, NLN, SPATS2, RIN3, TXNDC17, NQO1, DIP2A,
EXOC3, FN1, ELFN2, SEC24D, TRPM4, CDKN2A, COLEC12, UPK1B, CXCL14, CDC14C, FMOD, TENM2, DCLRE1C, TXNDC11, MTHFD2, DLG4, FERMT1, GRM7, S100A10, UGP2, BCL2L14, KCNN4, ALOX5, XDH, PRB2,
GALNT6, SRPX2, FBXO31, ASCL3, DCTPP1, FOLH1, SRXN1, DTNA, PCSK5, ACAD10, SELENOI, CAP1, PAK1IP1, CTTNBP2, TCEAL3, BACH2, HEPACAM2, TBC1D16, PSMD1, CCL2, ALDH3A1, WDR72, TIMM13, GMDS, CHST15,
DHTKD1, SLX4IP, RPRM, UPP1, IFT80, GALNT12, MBOAT7, ANKRD11, TMPRSS4, TMCC3, PRB4, HGD, BSCL2, FAT3, CDK3, IMPDH1, CST6, GPRC5C, ATPSCKMT, GALNT5, CENPV, LRRC69, FAM174C, TRABD, JAML,
SLC43A2, ABHD2, PTPRK, CDC42EP5, TTLL7, PLA2G4A, CYP1B1, FOXC1, QPCT, AKR1B1, ARMC9, SLC2A1, MTTP, CLBA1, GALNT1, WDR90, TKT, CARD6, SLC36A4, GPX2, CCPG1, TOP1, KLHL6, CFAP45, AGTPBP1,
PIK3CD, CDC14B, CRLF1, CYB561A3, CEACAM5, ABCC1, ABCB6, ATP6V0E1, PSG6, NOP10, C2CD3, TUBA1A, MFSD2A, ZMAT2, ALDOA, SERPINB13, AZGP1, CEACAM6, PHLDA1, TMEM200B, CRYGS, YARS1, RND3, CFAP300, AKR1C1,
PCSK1N, CEP290, MUC5AC, CA12, WDR73, P3H1, GCLM, ASCL1, SLC20A1, CNTNAP3B, NOL3, DYM, ERMP1, HK2, RNF183, ARMCX6, RASGEF1A, SP140L, NDUFA8, RDH11, NTM, FAM135A, FCGR2B, NFE2L1, SH3RF2,
ABTB3, CYBC1, CEP85L, WRN, TRIM16, ST6GALNAC1, SLFN12L, PSG8, PIR, FTH1, MAFG, VPS13B, YIPF1, GSS, FAM3D, SLC35F2, TTC1, ANXA2P2, MYOF, FZD7, CYP2C19, CBR3, PSMD7, SERF2, PARM1,
SYTL4, WFDC1, TFF1, PHF11, LOXL4, PRKG1, WSB2, B3GNT6, CEACAM7, PAFAH1B2, TARS1, WDR12, NR0B1, BMP7, CFAP92, CYP2C9, HMBS, PHAF1, TAF1D, FKBP11, CSTA, MUC20, MEGF9, NKX3-1, JPT1,
PRUNE2, SUN2, AHRR, MLEC, FPR2, DDX27, CD109, UHRF1, IDS, CHST6, LXN, ALDH1A3, TFF3, TLE1, NANOS1, DNAJB5, PDPK1, COA6, PIGP, PID1, MSMB, DLGAP1, EIF2AK3, HOXA1, NEB,
ZBED6, SPRING1, TNPO1, INTS8, CIB1, FCER1A, PSG7, PSMA1, GMPPA, PTGS1, UPF1, FAM81A, LRP4, ASPHD2, STOX2, SERPINF2, PGAM4, MATN2, PICK1, TENM4, ALAS1, CDKL3, PET117, PSG9, KLF8,
RNF145, LRCH4, NAT9, CYP26A1, TMEM47, RGS10, PSMB7, HRK, ACP5, ADGRA1, CDH2, METTL1, BIRC2, CYP2R1, AP4B1, TMEM200C, PLPPR2, EIF4G3, PRKY, ST3GAL4, SERPINB6, CORO1C, LRRC31, ARPC1B, UGT1A6,
DNER, FASTKD1, ATF4, CYP1A1, FHOD1, NUPR1, LGALS3, ANKZF1, DGKA, GGNBP2, PSMD14, IGF1, CNGB1, CABYR, MEDAG, GPR34, TMEM213, NEK6, STX18, OSER1, MSH3, MTHFD1L, CAPN9, CEMIP, CBR1,
RDH5, PUS1, EPHA7, IL20RB, CES1, NOVA1, TSPAN13, ENTPD4, ATP1B3, ABL2, SMIM20, SPNS1, IGSF6, CD53, NPDC1, TRADD, SLC7A11, CYP4F11, CCDC28A, TCEAL5, CHST5, FAH, PSG1, WDR41, SAMSN1,
ENTPD1, SLC1A2, TMEM184B, DISP1, SYNJ2, GLA, TIMCC, DGLUCY, RNF213, PRH1, JAKMIP3, TMEM92, HS6ST2, ATP6V0B, MST1R, GLRX2, PTK6, VPS13D, PHKB, PPAN, CEP170, CATSPERB, TNPO3, TTC9, SIDT2,
IDH2, STAB1, LRRC8A, ACADVL, DAB2, CYP4F2, MROH1, PNP, GCNT3, SPTSSB, MPPED2, BUD23, VPS33B, MSRB1, DUOX2, PGD, P3H4, PARP10, UCHL1, REM2, TLR8, CFDP1, XKR6, SPAG9, DNAJC12,
CCDC184, RILPL2, LAMA2, TCF4, FICD, PFKFB3, RIT1, SLC37A1, SULT1A2, SETD4, CCR2, DEFB124, ADH7, MRPS5, HADHB, ZDHHC16, COL8A1, HTATIP2, FCGR2A, AKR1C4, DPP10, PNLDC1, DUSP28, SPN, SIGLEC16,
RWDD2A, ANXA2, USP4, LHX6, ZNF467, SPP1, E2F3, ATG2A, PBXIP1, CKAP4, SHROOM1, SULT1A1, COL7A1, CAPNS2, MARVELD2, AAK1, TXN, SIX3, SLC17A9, CES1P1, DENND11, ADM, MICOS10-NBL1, PPP1R14D, IP6K3,
NADSYN1, SLC26A9, BAIAP3, CPE, CLIP4, GABARAPL1, HOXB3, RGS7BP, GALE, BFSP1, G6PD, PSG3, GNRH1, DEFB1, RPN2, IARS1, CEACAM1, ATP10B, SIGLEC10, AKAP12, MX1, B4GALT4, TIAM1, IL1B, FAM110C,
LFNG, TMED3, BCL2A1, SMCO4, BCO2, METTL9, NBL1, ANXA3, OSBPL7, TMEM74B, CYP2C18, DNM3, CD96, BCAT2, TIMP1, MCTP2, CYSRT1, SLC36A1, CLEC10A, GPAT4, SNX9, FAM24A, CLDN10, S100A16, BICDL1,
SLC35A1, PRB3, MAGOHB, FOLH1B, AIFM2, CD86, FHAD1, L3MBTL1, FOCAD, VCP, MSR1, SETD3, RABEP2, GCLC, B4GALT2, NAV1, KRT8, GAD1, WIPF3, LPCAT2, ARAP1, ARB2A, CYSTM1, NR2F1, THBS1,
FBXL7, KCNK6, UQCC3, GULP1, MACIR, SKAP2, SPRN, PHTF2, PRDM15, SDCBP2, HM13, TNNI3, MITF, SUGT1, EME1, CYBB, MRRF, BICD1, ABCC3, SLC30A7, PHEX, SLC51A, WDR4, GATC, DNHD1,
CYP4F12, GSR, BCAS1, SFN, TUBB6, SULT1A4, TREX1, FCGR2C, SOD1, TXNRD1, ARHGEF18, GABARAPL3, SGK3, GRP, PMAIP1, PRKX, DNAJC10, NADK, ADGRF1, FER1L5, AKR1B15, TIPARP, SIRT7, TMEM45B, RNFT2,
FGFBP1, AXDND1, PDPK2P, MFSD1, SMPDL3A, TMC4, MANF, S100A14, STYK1, PLPP5, SLC2A3, RAP1GAP, RPL38, ACOX3, XPNPEP1, GNPNAT1, GSAP, TPBG, GPHRA, PMEPA1, TTC13, NRP1, AGPAT4, LY6D, MYO1G,
DPYSL3, CISD1, STRA6, FTL, IRAK3, CACNA1D, TMCO5A, SP140, MIPOL1, GYG1, EMD, TALDO1, TEP1, SULT1A3, SCG2, VSIG2, MCUB, EIF5B, ATP6V0A4, CD44, C8orf44-SGK3, CDR2, ITGAE, SLC2A14, MEGF8,
PGM3, TNNT3, ARMCX3, PRB1, FAM24B, SPA17, NRDC, RIMKLA, CH25H, DPF1, LASP1, FPR3, ABCC10, KRAS, STAP1, GNL3L, WARS1, SETD7, PSENEN, CMTM3, DSE, VOPP1, MATK, TRIM16L, EML6,
L3HYPDH, CCDC190, DNTTIP2, TSPAN5, DIO1, CDK5RAP2, PRDX1, HDC, LAP3, SCIN, HSPBAP1, TMED9, BTK, PLAT, NOP14, PEX11G, TGFBI, IFNAR2, CLCNKA, ACTR6, SLFN12, CEPT1, PALLD, TENT4B, FURIN,
IBA57, GDAP1, HSP90B1, COL3A1, CREB3L4, CNDP2, CYRIB, KLC2, GPHRB, FAM114A1, PRPF19, PTAFR, CPAP, PYCR1, KLK12, PRH2, FAM186A, UMODL1, SLC3A2, TFEC, CYP4F3, TOM1, ATP6V1E1, AGR2, RMC1,
MLKL, ALOX5AP, HPX, ATP6V1G3, FUCA2, VPS45, SCG5, MCEMP1, SLC37A3, CHMP7, FGD2, TIMP3, ST8SIA1, SND1, LTK, HSP90B2P, LRRFIP2

Gene list: PMC4165371-13073 2014 59 MOESM4 ESM.xlsx-COPD Lung SAM 2Class unpaired-Up-regulated Genes FDR 5 In Lung Of Smoking COPD Patients Compared To Healthy Non-Smokers
Study: PMC4165371
